Organism: Candida tropicalis MYA-3404
Source: Gene Ontology annotations
Aspect: biological process
Evidence codes: IEA electronic annotation

Genes annotated directly (1):
- CYC3 (holocytochrome c synthase): acts upstream of or within, IEA

GO term: cytochrome c-heme linkage
The linkage of cytochromes and other heme proteins to heme.
Identifier: GO:0018063
Synonyms: cytochrome c-haem linkage
Parent terms: is a protein-heme linkage; is a cytochrome complex assembly
